Organism: Homo sapiens
Source: Human Phenotype Ontology gene annotations

Genes with this phenotype in their diseases (6):
- ABCG5 (ATP binding cassette subfamily G member 5): Homozygous familial hypercholesterolemia (ORPHA:391665, frequent)
- ABCG8 (ATP binding cassette subfamily G member 8): Homozygous familial hypercholesterolemia (ORPHA:391665, frequent)
- APOB (apolipoprotein B): Homozygous familial hypercholesterolemia (ORPHA:391665, frequent)
- LDLR (low density lipoprotein receptor): Homozygous familial hypercholesterolemia (ORPHA:391665, frequent)
- LDLRAP1 (low density lipoprotein receptor adaptor protein 1): Homozygous familial hypercholesterolemia (ORPHA:391665, frequent)
- PCSK9 (proprotein convertase subtilisin/kexin type 9): Homozygous familial hypercholesterolemia (ORPHA:391665, frequent)

Phenotype: Myocardial steatosis
Steatosis in the myocardium.
Identifier: HP:0006693
Parent terms: is a Abnormal cardiac ventricle morphology
